Set: SNRPB2
Species: Homo sapiens
Database: Harmonizome dataset Pathway Commons Protein-Protein Interactions
Description: small nuclear ribonucleoprotein polypeptide B. The protein encoded by this gene associates with stem loop IV of U2 small nuclear ribonucleoprotein (U2 snRNP) in the presence of snRNP-A'. The encoded protein may play a role in pre-mRNA splicing. Autoantibodies from patients with systemic lupus erythematosus frequently recognize epitopes on the encoded protein. Two transcript variants encoding the same protein have been found for this gene. [provided by RefSeq, Jul 2008] (NCBI Entrez Gene Database, 6629)
Link: http://www.ncbi.nlm.nih.gov/gene/6629
Set type: interacting protein
Association: protein-protein associations from low-throughput or high-throughput protein-protein interaction data
Measurement: association by data aggregation

Genes (1304):
NUDC, SERBP1, PSMD10, TIAL1, GANAB, IMPDH2, RPS10, P4HB, PSMA2, MAGED1, SMARCA5, TP53BP1, TARS2, RPL23, PNPLA6, NOLC1, GPRC5A, POLR3D, LDHA, HNRNPA0, PCBP2, NOP14, HPSE, EIF4E, MORF4L2,
NCOR1, AZI2, SNRPD3, UTP23, RBM12, KRT5, GNL2, SHMT2, ZC3H4, RPA3, PFKP, CTTN, CAMKK2, HADHA, NAA38, GTF3C2, SF3B5, TECR, CLTC, INTS13, HADHB, SRPRB, HSP90B1, LAMA5, GSPT1,
KDM1A, S100A10, EIF3K, PUM3, GSK3A, SRSF9, TSLIG3B, SEPTIN9, NONO, CSTF3, SNRPN, POLR3C, RCN2, NUP155, SUGP1, KRT16, PSMC3, LGALS3BP, ALDH3A2, ALB, SRPRA, EIF4B, RPS26, SYNE1, LSM1,
RPL7, NELFE, TAF9, ME2, NMT1, MPG, TANK, RRS1, CSNK2B, STK10, TFPI, CCT3, EML4, PLEC, SNU13, PDHB, SIK2, EIF3F, RACGAP1, GRWD1, HEBP1, AAK1, HELLS, SET, TSLIG3A,
DDX39B, HDAC2, RPS15, RPS6KB2, FASN, HNRNPDL, CSDE1, SUPT4H1, BUD31, NELFA, EIF4H, RPL18A, NUDT21, IQGAP2, RPL10, LUC7L, HNRNPD, XRCC1, COLGALT1, MORF4L1, KRT15, TOE1, UBA5, CPSF1, AP2A1,
MED1, TMEM109, PRKAG2, RBBP5, BYSL, FUBP3, SLIRP, ARHGEF1, CALCOCO2, INTS3, PGD, PLOD1, FAR1, MLH1, TUBB4B, ACOT8, SMARCC1, RPN1, MMS19, LYAR, UBE2N, ARHGEF2, KRT9, DHX8, SUPT5H,
RPS28, TAF15, GTF3C3, KIF11, PCCB, MOGS, RBBP4, MPO, DAP3, RBM17, DNAJC13, HNRNPM, RPS6KA6, MAPK14, PSPC1, ADNP, HSPA8, RPLP1, MRPS9, CAVIN3, RBM45, SLC3A2, SCYL2, DHX38, PRPF4,
SF3B2, TFAM, RPL10A, CHERP, ATR, RIF1, RRBP1, HNRNPAB, ARAP1, SGPL1, APBB1IP, HSP90AA1, PRPF40A, GTF2B, RPL31, RBM26, RPS21, UBC, MAGT1, DSP, RPSA, BABAM1, EEF1A1, DDRGK1, ATG12,
TTC33, SEH1L, FXR1, SNRPD1, KRT7, XPO6, PES1, DDX39A, ACOT9, SRSF6, IGF2BP1, NPM1, FOXK1, MAP2K2, LRWD1, LSM2, PAXIP1, NIP7, MARK2, COPS3, MRPS11, EXOC7, KHSRP, FER, PPIL4,
SNRNP200, G3BP2, SRRT, GNA14, PPP1R10, RPS20, STK33, PHGDH, SEC31B, ABCF3, MRPS17, UTP3, MRPL48, SEPTIN2, HSDL2, RBM14, CSTF2, NUP37, ALYREF, P3H1, CMSS1, DDX1, KRT13, FASTKD2, SF3B3,
FARP1, CUL1, SNUPN, NARS1, PSMC4, GTF3C4, KRT14, USP10, HNRNPA1, HACD3, SEC23B, HBS1L, DDR1, SMARCAD1, ANXA7, LIN28A, IFIT2, CHD7, KPNA1, POLR2B, PKN1, MYBBP1A, KIFBP, TJP2, MICU1,
EIF3I, PSMB6, RBM4, BCLAF1, TFB2M, SKP2, MED4, GATAD2B, MGME1, CLP1, CDC27, CPSF7, PBXIP1, LIG3, RPL36, RPS4Y1, DDX28, PSMD11, USP39, MRPL18, PIM1, HSD17B4, DDX41, IPO5, DHX16,
MAD1L1, POLR1G, KCTD12, EIF3D, CAPRIN1, IARS1, SCAF4, EPRS1, SNRPE, NR2F6, TUBG1, NOC3L, CCDC97, SHROOM3, NUP93, SSB, EIF2S3, EPB41L1, SUB1, GOLGB1, TIA1, SPTAN1, TP53, PCBP1, TCP1,
POLR3B, AIMP1, PAK1, MRPS27, FLG2, DDX47, ARFGEF2, ESF1, EIF2S1, SF3A3, DLST, GEMIN2, MRPS35, CAMK2D, THBS1, BCL7C, CDK2AP1, DR1, SAFB2, RPLP0, SRRM1, ZRANB2, THRAP3, BTAF1, REPIN1,
ZNF326, PUF60, MET, PYCR3, PLCD3, EXOC4, CAD, CELF1, NOP56, ATP5F1C, AZU1, KRT73, SF3A2, CALM1, GTPBP10, UPF1, EXOSC10, KARS1, LMNA, CHEK1, TUBA1B, TBL2, RPL19, TAOK1, STRAP,
AHNAK, NELFCD, ANXA2, IGF2BP2, BRIX1, APOB, SRP68, PBRM1, RBM22, DCTN2, PRKAB1, PHF3, RPL11, SRSF2, HIRA, MARK4, NUMA1, PFKM, SNRPA1, DYNC1LI2, WDR18, TUBA3E, FANCI, AP2B1, DDX21,
FTSJ3, PWP1, MAGED2, FYTTD1, ARCN1, POLD1, RANBP2, CSNK1A1, KIFC1, SACK1H, RNMT, RBM42, POLR3F, NACC1, RNASE3, SATB1, NSF, MTHFD1, CFAP410, H3-3A, TUBB3, PELP1, NCAPD3, FGFBP1, MSH3,
PCF11, NOP16, RPS29, RPL6, BMP2K, RPL37, MSH2, ADD1, H4C6, TMEM214, PSMD3, GPKOW, USP7, RPS6KA4, NPLOC4, RPS9, KRT18, MYH9, KPNA2, SART1, RSL1D1, MSH6, UBE2Q1, LDHB, NAP1L1,
BCAS2, EXOC2, AKAP1, TIMM50, PRPF6, PDCD6IP, KRT2, RACK1, RFC3, NOB1, SMCHD1, CCT6A, POLR2C, DCTN1, POU2F1, G3BP1, POP1, YTHDC2, MRPS34, MRPS15, EEF1G, RFC4, CHD3, TSN, ASPH,
NME2, DNAJC8, DYNLL1, AUH, CKAP4, CUL3, MLF2, PPP2R1B, TBK1, SNRPD2, DDX55, SLC27A2, TUFM, HMGB1, H1-0, GTF2I, RPA1, XPO1, CELF2, GEMIN5, RPL4, MICU2, LSM7, MRPS2, HLA-B,
TRUB1, FERMT1, SPATS2L, WAPL, EHHADH, IPO9, HNRNPA2B1, CHD4, KIF2C, DOCK1, DCD, IK, RPL26L1, XRN2, SEC16A, DECR2, PRDX1, ASCC2, RCN1, RPL14, MCC, ENAH, KIF27, PRKDC, SMARCC2,
SQSTM1, RCOR1, MRPS18C, PNO1, KLB, SUPV3L1, EEF1E1, PARP1, CDK12, CDK9, SRP9, API5, MAP2K7, DIAPH3, EWSR1, RASAL3, FLNC, ATP5PD, RING1, EEF1D, RPS6, NUP153, RUVBL2, CDC73, HMGB2,
RPS14, PURA, POLR2H, NIPSNAP2, WDR5, INTS12, SMARCD1, LSM12, LSM3, PRP4K, TARDBP, AKAP8, H1-10, BAZ1A, HSP90AB1, RPS4X, RPS27, EPPK1, DEPDC7, SNRPB, SRSF3, DAZAP1, ERI1, PARVB, RPL22,
LIMS1, HKDC1, HNRNPA3, COPB1, NCOR2, CCT8, YWHAZ, COL17A1, STK3, SEC13, POLG, PRPF31, WIZ, GVINP1, SRSF5, HSPA12A, LUC7L2, SRP19, CCT2, HSPD1, NOA1, POLD2, PRKAG1, TSG101, NIPSNAP1,
HNRNPK, DIAPH1, HARS2, SND1, ELAVL1, CLPB, TWF1, CPNE3, DARS1, MRPS28, C19orf53, CNBP, GPATCH11, MDN1, LAD1, RPL23A, QARS, CKAP5, DDX46, UBAP2L, DBR1, RTRAF, DNM1L, ACTR1A, NIPBL,
DLAT, CALD1, IDS, CPT1A, LSM14B, TNK2, CDK3, PECR, EEA1, RPS13, PRKAB2, ORC2, POLR1C, METTL13, NR2C2, CRTAP, A1CF, GSK3B, GAR1, POLE, RPL35, RBM19, SLC1A3, TAF12, COG8,
CCDC86, SETX, GTF2E2, KHDRBS1, KRT19, CWF19L1, YWHAQ, THOC1, POLR2A, TXN, DPF2, GPATCH4, TSLIG2, HSPB1, TLN1, UPF2, EXOC3, AIMP2, ACLY, TUBGCP2, DNAJC9, RBM15, STK4, EIF2S2, YTHDF3,
IKBKE, XAB2, IFIT1B, COPA, RIOK1, DNAJB5, KCNAB1, AQR, HMGA1, U2AF2, RBM27, EIF4A1, HNRNPH3, KCNAB2, GEMIN4, NOP53, YTHDF2, ACACA, NELFB, HEXIM2, VASP, MOV10, UFL1, TRMT6, EIF3C,
SNRPC, DYNC1LI1, PIP4K2A, SYMPK, TTN, NCAPG, SCAF11, IFI16, ZNF787, ROCK2, DDX50, EPS8L2, FLNB, PSMA7, ACTN4, XRCC6, KRT80, SMC3, SDAD1, ABT1, TRMT112, SMARCB1, CDK1, KTI12, EIF5B,
KRT6B, VPS33B, RPL27, ATP5F1A, MARCKSL1, CTCF, HNRNPL, SYNCRIP, TNK1, KIF21A, FUS, DKC1, EIF3A, PLRG1, TTK, SLC25A3, SRSF7, RPP30, RPS3, DDX27, DECR1, SEPTIN7, ZCCHC3, HDAC6, RNF2,
AURKB, AFG2A, NOM1, TOP1, DHCR24, RPS25, INTS1, HNRNPR, DDX42, DDX19B, AGRN, TAF1, EIF3L, CRYBG1, CAVIN1, PKP3, EFTUD2, ETF1, SOX15, POLR2I, CSNK2A1, RPL32, SNRPF, XPOT, TRA2B,
RPA2, MLKL, PCCA, POGZ, SRSF11, PSMD13, MAP3K11, DNAJB1, MRPL12, PSMD1, RBM10, SF3A1, HNRNPUL1, IFIT3, COBLL1, ARID1A, CCNB1, SRSF4, S100A7, CCT4, PRKCA, RPS19, POP5, RANGAP1, GLUD1,
RPLP2, SMN2, SNRNP70, PAK4, LARP4, GNL3, PSMC1, MRPS16, PTCD3, MAP4, RPS3A, CHD8, CLPX, PTBP1, MAP1S, ATAD3A, AFG2B, DOCK2, ALKBH5, BUD23, MARK3, HS2ST1, HIP1R, ARF4, SLTM,
RPL24, SNRNP40, MTREX, SMARCA4, MATR3, HMGB3, NOP9, UBR5, SRP72, RBMX, EBNA1BP2, PABPN1, ZNF346, ZC3H15, RPL26, TRIM25, RALY, DSC1, BAG2, TBL1XR1, PRKAA2, COPS5, UBA52, RPL3, DRAP1,
SF3B4, LARS1, RPL12, AP2M1, PC, WDR33, SFPQ, DDOST, SYK, DDX17, DDX3X, LARP1B, DDX23, NSRP1, ASF1A, RPL38, EXOSC5, LARP4B, EIF4A3, PRPSAP2, PDLIM7, RFC5, NUCLEOLIN, MARK1, PSMA6,
RPL30, MCM5, NQO2, SUGT1, ITGB4, NOP2, PUM2, ERH, RPL36A, CNOT1, CDC23, CUL5, RBM3, CNP, RPS11, KIF2A, ELP2, DUS3L, DDX5, H1-5, ILF2, PABPC4, MNDA, YARS2, RPS16,
NIBAN2, RBMS1, RPL21, VIM, CTNND1, TNPO1, HTATSF1, NOC4L, RPL15, BUB3, HAX1, GAPDH, TOX4, RARS1, CHD1L, CCNT1, KRT6A, HECW2, NCAPD2, PSMC6, PHF5A, SLC25A6, DSG1, BRD8, JUP,
YBX3, SSR4, SF3B1, ASCC3, GTPBP4, DIDO1, ACIN1, ARG1, IGF2BP3, CDC16, ATIC, EPB41, LSM14A, BZW2, POLDIP3, MRPL15, CPSF3, COPG1, NSUN5, CCT7, PRRC2C, MCM3, MVP, AGBL1, SERPINB12,
MRE11, YWHAG, CAPG, NAT10, RPP38, NR2F2, VRK1, ATM, U2AF1, DYNC1I2, POLD3, ACOX1, WDR77, KRT77, TMPO, MCCC1, SNRPG, KPNB1, YBX1, MELK, LARP1, EHD4, ILF3, RRP12, CCT5,
ARRB1, EGFR, PEG10, MAPK8, RPS17, AP3B1, PSMD2, HRNR, LYZ, HNRNPUL2, KRT8, EIF4G1, DIS3, SRRM2, POLRMT, ZC3HAV1, PUS1, EEFSEC, PICALM, GTF3C5, SHOC2, EIF3M, IQGAP1, FAM120A, CSK,
RPN2, RECQL, ATP5PB, FUBP1, MTFMT, AP1B1, CDKN2AIP, HNF4A, OXSR1, GTPBP1, PTBP3, OLA1, PPP2R1A, ACTR2, DDX54, GULP1, COPG2, HNRNPU, FBL, HNRNPLL, GUF1, BMS1, H1-3, CDC5L, APEX1,
AIFM1, EPB41L2, EIF3H, ESYT1, P4HA2, RPS15A, VARS2, TJP1, THOC2, LDLRAP1, PSMC5, SMC4, PUS7, CCAR1, UCHL5, H1-4, UTP14A, FEN1, DPY30, MRPS7, NFIC, SRP54, PIK3R4, EIF3B, CTNNA1,
EIF3E, TRIM29, RARS2, RAE1, RBMY1A1, PSIP1, ULK3, SNRPA, RPS12, RUVBL1, XRCC5, MTHFD1L, RPL18, LRRC40, UBE2M, FIP1L1, EXOC1, SSBP1, MBD3, RPL13A, FN1, MRPL9, NRG1, DDX6, EMG1,
COL8A1, GTF3C1, AKAP8L, COPS6, HNRNPH1, C1QBP, GATAD2A, RPL8, DMAP1, CAPZA1, HNRNPF, PSMD12, RPS4Y2, GAK, PRPF3, LIN28B, PLK1, NXF1, CIRBP, NDC80, GRPEL1, EIF3G, GOLGA2, PTRH2, PDF,
EEF1B2, IPO7, RBBP7, YY1, RFC1, GSDME, ACTB, RPL13, PKM, HSPA9, KTN1, BLM, PRKCD, POLR2E, POLR1A, RTCB, MRPL40, RFC2, PUS7L, RCC1, HP1BP3, ANAPC1, EHD1, EXOSC4, DHX9,
RPL27A, STAG1, AURKA, MRPS26, TRMT61A, TRMT2A, RPL7A, SMC1A, DARS2, EXOC5, EIF4G2, SMNDC1, CHLSN, DRG1, UNC45A, TRAP1, CPSF4, BCAP31, SMC2, ZNF638, PNKP, SRSF1, PEG3, DST, ARF5,
LRRC59, CPSF6, ORC3, ASF1B, PRPF19, RPS6KA3, U2SURP, DHX15, RPS8, SMARCE1, CCDC124, ACTL6A, PDPK1, HLTF, PSMC2, SMARCA2, FMR1, NBN, DDX18, SMU1, RAD21, PABPC1, COPB2, RPS5, KMT2D,
MEPCE, DDX19A, TUBGCP3, UTRN, WDR6, MRM1, EXOSC6, DNM2, ESYT2, TUBB1, BZW1, ZFP91, UBL4A, RPS6KA1, HSPA1B, TRIM28, TSR1, BUB1B, DNAJA1, DNAJC10, BUB1, MYO15B, H2BC7, CTSG, CHCHD1,
RPS7, NSUN2, ZC3H11A, POLR3A, MARCKS, RAD18, NFATC2IP, DTYMK, CDC42, DNAJB6, PRRC2A, HNRNPC, PKN2, RPS18, MRPS12, ABCF1, TNIK, TUBB, RTCA, IFIT1, DDX56, PNN, LUC7L3, HNRNPCL1, ETV6,
HEXIM1, HSPA5, CAT, SPTBN1, SMYD2, DYNC1H1, NOC2L, GCN1, MTDH, NCAPH, SIK3, PPP1CA, PARVA, LRPPRC, DDX3Y, PARP4, PRPF8, RAD50, CCDC88C, ILK, CPSF2, MRPS14, RNPS1, DHRS2, MTA2,
MPHOSPH10, MAP2K3, SKIC8, ADD3, TPR, RPL5, ATP5F1D, DDX20, HDLBP, FHOD1, KRT1, MARS1, KRT17, RPS24, MRPL41, PRMT1, TUBA4A, ANLN, HDAC1, KIF4A, CAND1, H1-1, NUSAP1, IMP3, ZFR,
TUBA1C, SRP14, LSM6, MRPS18B, USP48, MRPS31, MRPS23, SNW1, CSE1L, NUF2, PRKAA1, LRRC47, WBP11, ATRX, H1-2, RPS23, RPS2, SREK1, TRIP13, MCCC2, SURF4, RPL17, SPR, TRIP12, NME1,
RBM39, KRT10, UHRF1, CAMK2G
